PRDM9 (PR/SET domain 9)
Homo sapiens, ChEA3 tissue library, brain

Content: genes co-expressed with the factor in samples of this tissue

Co-expressed genes (300):
OR4A46P TAS2R1 GPR39 RP1-223D17.1 CRYBB2P1 ZBTB32 HSPD1P10 PJA1 RP11-1180F24.1 AC073333.1 TCAP MTND5P24 DYNAP OPRD1 CKAP2L RP11-578F21.9 ZNF143 RPL12P24 HARS1 ARHGAP9 TMIGD2 NEURL3 FAM106A IGHV3OR16-12 RP3-468K18.6
RBPJP6 TECRL WTAP KRT18P33 AC136896.2 KRT72 INSL6 ZNF141 SPINK1 RP11-216N14.7 RP11-423E7.1 ZPBP2 TMPRSS4 RNF216P1 USPL1 SPAM1 AC006987.6 RP11-749H20.3 HLA-L ALPK1 NEUROG2 CLLU1 KIR3DX1 LGSN AL691477.1
MTCYBP3 PPIP5K2 SLC10A1 TMEM236 RP11-551L14.8 ART2P RP11-486G15.1 KCNA7 WFDC11 RP11-638L3.4 RP11-453N18.1 SOX11 ARHGEF35 GAPDHP61 RP11-677M14.6 OR5M13P ETNK1 AC138517.6 TRAPPC4 CYP4F11 HTN1 TOGARAM2 INTS2 SLX4IP ARRDC3
SPATA1 SHB CPN2 MIS18BP1 CATSPERB DNAJB7 TMEM270 CKS2 RP11-568K15.1 TMEM91 LRRC74B GALR1 MYLK3 SCB-64M4.1 KAT6B PDE6A RP11-153M7.3 RP11-33I11.3 AL365202.1 ASB4 RDH16 TDRD1 PXMP4 LDHAL6CP ADH4
PPIH ZC3H11D CYSLTR2 SH3TC2 GGT6 FBXO48 ANKRD13D ASPG POLR3A IKZF3 SLC30A2 JMJD1C IDO2 HTRA4 SH2D6 AC073055.2 TCF23 TNS4 SSX2B DBIL5P2 ZNF573 SUCLG2P4 ADGB UBTFL11 SLC22A25
AC068287.1 KMO CLK1 CNR1 NXNL2 NCKAP1L RP11-168J18.6 SLC38A9 EPG5 MAPK13 DELEC1 CCT4P2 CRBN FAM74A4 GADL1 ZNF253 RP11-231P20.5 OPRM1 MYL6BP1 MTND6P18 CTC-224D3.1 FOXL2NB AP000705.8 SLC22A16 LINC02898
PARP15 FUT6 ASCC1 RP3-403A15.1 AP002962.1 CACNA1F CCDC200 RP11-386I23.1 AC008565.1 SPDYE16 TEX35 KNG1 FBXO24 RP11-1016B18.1 CALM2P1 ZNF829 REDIC1 SPATA31E3P SLFN12L VPS13B HTN3 RP11-15G8.1 TNFSF14 RP11-203I2.2 UGT1A1
INTS6 KRT18P57 TET2 NPAP1 TREML2 RP3-323B6.1 MFSD8 SLCO5A1 SRSF3 SLC26A8 RP11-343C2.10 SHROOM3 STMN1 TPCN2 SPATA31G1 MCOLN3 LHX2 DPPA5P2 THOC1 SOCS1 EFCAB3 ZNF669 TSACC POLR2J3 MCTP2
CSF3R ANKRD10 PSMC6 KLF12 RP11-128B16.5 CCT7P2 RP11-336N8.4 KCNE4 AC004813.1 RP11-101B14.1 EYS ATP8B3 PHIP CNN3 VNN3P PPIAP30 GOLGA8IP FNBP4 IL12RB1 CCNT1 FARSB CFAP97D1 ACSM3 SLC34A2 REXO1L1P
ZNF839P1 RBM43P1 LINC03043 MTND5P2 ANKRD20A19P SIGLEC10 ZNF670-ZNF695 CARINH ARHGAP15 RP11-831F12.4 KLRD1 SLC14A2 REG3G EPPIN NHSL1 MOK SIGLEC16 ASPA ERCC4 C1orf167 SDAD1P4 RP11-805L22.2 ZNF562 SLC9A3P1 OR10V3P
FRMD5 KDM5A TXK PIK3CG C6orf62 DNAJB13 CFAP69 MZB1 GPHRB MAP3K13 BCL11A GIPR RBPJ SACK1F RP11-485B17.10 USH1G SLC30A7 SHISAL2A OPHN1 ANKLE1 RP4-635E18.9 C10orf53 TMEM33 SLC5A1 IYD
ATAD5 CTD-2554C21.2 FCRL5 ASPM RPL7P52 MEIS3 ABCC9 CCAR1 COLEC11 AC109486.1 TCF4 TMEM182 SLC22A11 THOC2 GBP6 RP11-157K17.5 ANKRD20A5P RP11-286N22.8 OCLN GPR65 CCNT2P1 EIF1P6 ATP6AP1L SEC14L6 CLPS
